# regulation of granulocyte chemotaxis

Organism: Homo sapiens
Source: Harmonizome dataset GO Biological Process Annotations 2015
Set type: biological process

Any process that modulates the rate, frequency or extent of granulocyte chemotaxis. Granulocyte chemotaxis is the movement of a granulocyte in response to an external stimulus. (Gene Ontology, GO_0071622)

Genes (33):
C3AR1, MPP1, RARRES2, RAC1, IL23A, RAC2, CCL21, IL4, CMKLR1, C1QBP, THBS1, XCL1, S100A7, LBP, C5AR2, CCR7, CXCR2, CCL5, NCKAP1L, CXCL8, SLIT2, EDNRA, CCL2, S100A14, JAM3,
CD74, CAMK1D, NOD2, TIRAP, PTPRJ, CCL19, EDN1, THBS4

Link: http://amigo.geneontology.org/amigo/term/GO:0071622
